Gene set: Norovirus Hu/GII-4/CBNU2/2007/KR capsid protein
Species: Homo sapiens
Database: Enrichr library Virus-Host PPI P-HIPSTer 2020
Set type: human proteins that interact, or are predicted to interact, with a virus or viral protein
Resource: http://phipster.org/

Genes (52):
- AP2A1 (adaptor related protein complex 2 subunit alpha 1)
- APP (amyloid beta precursor protein)
- ATM (ATM serine/threonine kinase)
- B2M (beta-2-microglobulin)
- BRCA1 (BRCA1 DNA repair associated)
- CD8A (CD8 subunit alpha)
- CDK2 (cyclin dependent kinase 2)
- CSNK2A1 (casein kinase 2 alpha 1)
- CTNNB1 (catenin beta 1)
- EGFR (epidermal growth factor receptor)
- ENO1 (enolase 1)
- EP300 (EP300 lysine acetyltransferase)
- ERBB2 (erb-b2 receptor tyrosine kinase 2)
- ERBB3 (erb-b2 receptor tyrosine kinase 3)
- EZR (ezrin)
- FN1 (fibronectin 1)
- GRB2 (growth factor receptor bound protein 2)
- GRK2 (G protein-coupled receptor kinase 2)
- HLA-A (major histocompatibility complex, class I, A)
- IGSF8 (immunoglobulin superfamily member 8)
- ITGA4 (integrin subunit alpha 4)
- LGALS1 (galectin 1)
- LILRB1 (leukocyte immunoglobulin like receptor B1)
- MSN (moesin)
- NFKB1 (nuclear factor kappa B subunit 1)
- NPM1 (nucleophosmin 1)
- PIK3R1 (phosphoinositide-3-kinase regulatory subunit 1)
- PSMB6 (proteasome 20S subunit beta 6)
- PSMB9 (proteasome 20S subunit beta 9)
- RELA (RELA proto-oncogene, NF-kB subunit)
- SFN (stratifin)
- SQSTM1 (sequestosome 1)
- SRC (SRC proto-oncogene, non-receptor tyrosine kinase)
- STAT1 (signal transducer and activator of transcription 1)
- STAT3 (signal transducer and activator of transcription 3)
- SUMO1 (small ubiquitin like modifier 1)
- SUMO2 (small ubiquitin like modifier 2)
- TARS1 (threonyl-tRNA synthetase 1)
- TERF1 (telomeric repeat binding factor 1)
- TERF2 (telomeric repeat binding factor 2)
- THBS1 (thrombospondin 1)
- TRIB3 (tribbles pseudokinase 3)
- TRIM21 (tripartite motif containing 21)
- UBC (ubiquitin C)
- UBD (ubiquitin like modifier D)
- VCAM1 (vascular cell adhesion molecule 1)
- YWHAB (tyrosine 3-monooxygenase/tryptophan 5-monooxygenase activation protein beta)
- YWHAE (tyrosine 3-monooxygenase/tryptophan 5-monooxygenase activation protein epsilon)
- YWHAG (tyrosine 3-monooxygenase/tryptophan 5-monooxygenase activation protein gamma)
- YWHAH (tyrosine 3-monooxygenase/tryptophan 5-monooxygenase activation protein eta)
- YWHAQ (tyrosine 3-monooxygenase/tryptophan 5-monooxygenase activation protein theta)
- YWHAZ (tyrosine 3-monooxygenase/tryptophan 5-monooxygenase activation protein zeta)
